Organism: Mus musculus
Source: miEAA, miRWalk GO mature

microRNAs (3):
mmu-miR-15a-5p, mmu-miR-204-5p, mmu-miR-425-5p

microRNA set: GO0034501 protein localization to kinetochore
